GO term: biotin transport
Species: Macaca mulatta
Database: Gene Ontology annotations
Description: The directed movement of biotin into, out of or within a cell, or between cells, by means of some agent such as a transporter or pore. Biotin is cis-tetrahydro-2-oxothieno(3,4-d)imidazoline-4-valeric acid; the (+) enantiomer is very widely distributed in cells and serves as a carrier in a number of enzymatic beta-carboxylation reactions.
Identifier: GO:0015878
Synonyms: vitamin B7 transport; vitamin H transport
Parent terms: is a monocarboxylic acid transport; is a vitamin transport; is a nitrogen compound transport; is a sulfur compound transport
Child terms with annotated genes: biotin import across plasma membrane (2)
Aspect: biological process
Evidence codes: IBA biological aspect of ancestor; IEA electronic annotation; ISS sequence or structural similarity

Genes annotated directly (3):
- ABCG2 (ATP binding cassette subfamily G member 2): involved in, ISS
- SLC5A6 (solute carrier family 5 member 6): involved in, IBA; IEA
- SLC27A1 (solute carrier family 27 member 1): involved in, IEA
